Organism: Canis lupus familiaris
Source: Gene Ontology annotations
Aspect: biological process
Evidence codes: IBA biological aspect of ancestor; IEA electronic annotation

Genes annotated directly (5):
- ABCC5 (ATP binding cassette subfamily C member 5): involved in, IEA
- HAS3: involved in, IEA
- HAS1: involved in, IBA; IEA
- IL1B (interleukin 1 beta): involved in, IEA
- HAS2: involved in, IBA; IEA

GO term: hyaluronan biosynthetic process
The chemical reactions and pathways resulting in the formation of hyaluronan, the naturally occurring anionic form of hyaluronic acid. Hyaluronan is a type of non-sulfated glycosaminoglycan composed of the repeating disaccharide unit beta(1,4)-D-glucuronic acid-beta(1,3)-N-acetyl-D-glucosamine.
Identifier: GO:0030213
Synonyms: hyaluronan anabolism; hyaluronan biosynthesis; hyaluronan formation; hyaluronan synthesis
Parent terms: is a glycosaminoglycan biosynthetic process; is a hyaluronan metabolic process
